Nguyen syndrome
Homo sapiens, Enrichr library Rare Diseases AutoRIF Gene Lists

Set type: genes associated with a disease
Resource: https://amp.pharm.mssm.edu/geneshot/

Genes (191):
CXCR5, MFSD2A, SP1, IL17A, CD34, MSH6, GAN, ACE, VHL, BCL2, LUM, CLU, MAGEL2, CD14, HLA-DQB1, FGF23, CYP2C19, WASL, CEBPA, LDLR, EVC, ASXL1, PNP, TLR4, ADA2,
CISD2, SLA, C7, PDCD1, CTLA4, MVP, IGFBP3, STAR, HLA-C, CBS, BRAF, MARS1, PTS, LYST, TLR3, PRNP, DAO, GIP, BECN1, TLE5, CASP3, SCN5A, UCP2, POLE, BRCA1,
MECP2, KIT, KRAS, CRP, SAMHD1, RHO, UGT1A1, RIDA, CAST, HP, KY, CD4, PMS1, HLA-B, NLRP3, CDK1, IL13, ANGPTL2, GP5, UBC, AFP, RAG2, TF, CAD, FOXP3,
CHEK2, VWF, SCD, STX2, TNF, CD2, CCR2, FRY, BID, FAS, HAL, IL17C, MLH1, MSH2, PRKN, BCL2L1, HTT, MARCO, UPF3B, FMR1, CIC, CDKN2A, CYP3A4, ADAMTS13, CDKN2B,
KIN, LMNA, NAV1, DYRK1A, COIL, BRCA2, INA, WRN, CHAT, GPI, SARS1, CD19, POLG, APOE, BCR, ATM, HLA-DRB1, PICK1, G6PD, TGFB2, PMS2, TP53, NF1, IL10, STAT3,
JAK2, CCR5, MIF, NES, POLK, CAPS, CXCL12, GAL, AGA, OMG, HNF1B, BLM, TST, IGF1, CETP, STAT1, CAPS2, SLC6A4, ITCH, CHI3L1, SPATA16, PRX, APC, CD163, IL4,
C3, TG, PIP, SMS, HPRT1, CD68, SSB, DPY19L2, APP, HLA-A, TRPM3, HMGB1, TET2, IDS, SHBG, MAL, APOB, CA2, C6, MIP, POLI, HBA1, MSC, WFS1, IRF6,
MTOR, CYP3A5, MPI, LAMB2, TGFB1, MOS, LCN2, KDM6B, TTPA, PEX13, TWIST1, FCGR3B, FLT3, GNAS, NODAL, NBN
